microRNA set: Lymphoma, T-Cell, Cutaneous
Species: Homo sapiens
Database: miEAA, HMDD precursor

microRNAs (4):
- hsa-mir-126
- hsa-mir-150
- hsa-mir-155
- hsa-mir-21
